Gene set: ANTISERUM
Species: Homo sapiens
Database: Harmonizome dataset DGIdb Drug Targets 2026
Link: https://dgidb.org/results?searchType=drug&searchTerms=ANTISERUM
Set type: drug
Association: protein-drug associations by data aggregation and curation
Measurement: association by data aggregation

Genes (35):
NR6A1, YY1, CUBN, CPD, CCL28, CST4, POSTN, CEACAM6, IGFBP6, PDYN, CSF1, PCBD1, S100A2, NPTN, INHA, ACO1, GHRH, PAPPA, CDH1, H2AC25, HBEGF, CRH, SLC1A3, AQP9, NPPC,
AKR1B1, HNF4A, ALB, NRG1, TGM2, IL2RA, PRL, TSHR, FLT3, VDR
